Organism: Drosophila melanogaster
Source: Gene Ontology annotations
Aspect: biological process
Evidence codes: IMP mutant phenotype

Genes annotated directly (1):
- Dis3l2 (Dis3 like 3'-5' exoribonuclease 2): involved in, IMP PMID:27729457

Further genes annotated to more specific terms (6):
Rrp4 Rrp40 Rrp42 Zcchc7 Rrp6 Rrp45

GO term: tRNA decay
The chemical reactions and pathways resulting in the breakdown of tRNA, transfer RNA, a class of relatively small RNA molecules responsible for mediating the insertion of amino acids into the sequence of nascent polypeptide chains during protein synthesis.
Identifier: GO:0016078
Synonyms: tRNA breakdown; tRNA catabolic process; tRNA catabolism; tRNA degradation
Parent terms: is a tRNA metabolic process; is a RNA catabolic process
Child terms with annotated genes: tRNA surveillance (6)
